# Post NMDA receptor activation events

Organism: Rattus norvegicus
Source: Reactome, Enrichment Map gene sets
Note: members projected from human orthologs

Genes (15):
- Calm3 (calmodulin 3)
- Camk1 (calcium/calmodulin-dependent protein kinase I)
- Camk4 (calcium/calmodulin-dependent protein kinase IV)
- Camkk1 (calcium/calmodulin-dependent protein kinase kinase 1)
- Camkk2 (calcium/calmodulin-dependent protein kinase kinase 2)
- Prkaca (protein kinase cAMP-activated catalytic subunit alpha)
- Prkacb (protein kinase cAMP-activated catalytic subunit beta)
- Prkar1a (protein kinase cAMP-dependent type I regulatory subunit alpha)
- Prkar1b (protein kinase cAMP-dependent type I regulatory subunit beta)
- Prkar2a (protein kinase cAMP-dependent type II regulatory subunit alpha)
- Prkar2b (protein kinase cAMP-dependent type II regulatory subunit beta)
- Rps6ka1 (ribosomal protein S6 kinase A1)
- Rps6ka2 (ribosomal protein S6 kinase A2)
- Rps6ka3 (ribosomal protein S6 kinase A3)
- Rps6ka6 (ribosomal protein S6 kinase A6)

Identifier: 10184245
